Disease: endometritis
Species: Drosophila melanogaster
Database: Alliance of Genome Resources disease annotations
Description: An endometrial disease that is characterized by inflammation of the endometrium.
Identifier: DOID:1002
Synonyms: endomyometritis
Parent terms: is a pelvic inflammatory disease; is a endometrial disease; is a uterine disease
Evidence codes: IEA electronic annotation

Associated genes (3):
- Drice (Death related ICE-like caspase): marker via orthology, IEA based on Casp3 (Rno)
- Dcp-1 (Death caspase-1): marker via orthology, IEA based on Casp3 (Rno), Casp7 (Rno)
- Decay (Death executioner caspase related to Apopain/Yama): marker via orthology, IEA based on Casp3 (Rno), Casp6 (Rno)
